# cortical plate (part 4 of 5)

Organism: Mus musculus
Source: Alliance of Genome Resources curated wild-type expression
Aspect: anatomical structure

Genes expressed here, continued:
- Ntrk3: (TS25, RNA in situ) PMID:8223273; (TS24, RNA in situ) PMID:20436479; 4 more
- Nuak1: (TS22, RNA in situ) PMID:34321999
- Nub1: (TS22, RNA in situ) PMID:34321999
- Nucleolin: (TS22, RNA in situ) PMID:34321999
- Nudc: (TS23, immunohistochemistry) PMID:11734602
- Nudt11 (nudix hydrolase 11): (TS22, RNA in situ) PMID:34321999
- Nudt14 (nudix hydrolase 14): (TS22, RNA in situ) PMID:34321999
- Nudt19: (TS22, RNA in situ) PMID:34321999
- Numb (NUMB endocytic adaptor protein): (TS20, immunohistochemistry) PMID:9169836
- Numbl: (TS20, RNA in situ) PMID:9169836; (TS23, immunohistochemistry) PMID:11807037; 1 more
- Nutf2: (TS22, RNA in situ) PMID:19521500
- Nwd1: (TS21, immunohistochemistry) PMID:30004576; (TS27, immunohistochemistry) PMID:30004576; 2 more
- Nxph3: (TS22, RNA in situ) PMID:34321999
- Nxph4: (TS22, RNA in situ) PMID:34321999
- Nyap1: (TS22, RNA in situ) PMID:34321999
- Nyap2: (TS22, RNA in situ) PMID:34321999
- Ociad2: (TS22, RNA in situ) PMID:34321999
- Ogdh: (TS22, RNA in situ) PMID:19521500
- Ogfrl1: (TS22, RNA in situ) PMID:21862448; (TS22, RNA in situ) PMID:34321999; 1 more
- Ogt: (TS22, RNA in situ) PMID:34321999; (TS22, RNA in situ) PMID:19521500
- Olfm1: (TS22, RNA in situ) PMID:34321999; (TS24, RNA in situ) PMID:10854240
- Olfm2: (TS22, RNA in situ) PMID:34321999
- Olfml2b: (TS22, RNA in situ) PMID:34321999
- Olfml3 (olfactomedin-like 3): (TS22, RNA in situ) PMID:34321999
- Olig2: (TS22, RNA in situ) PMID:34321999
- Olig3: (TS22, RNA in situ) PMID:34321999
- Oma1: (TS22, RNA in situ) PMID:34321999
- Onecut3: (TS22, RNA in situ) PMID:34321999
- Opcml: (TS27, RNA in situ) PMID:34599206; (TS24, RNA in situ) PMID:34599206; 1 more
- Ophn1: (TS22, RNA in situ) PMID:34321999
- Oprl1: (TS24, RNA in situ) PMID:20436479; (TS22, RNA in situ) PMID:34321999; 2 more
- Optc: (TS22, RNA in situ) PMID:34321999
- Orai2 (ORAI calcium release-activated calcium modulator 2): (TS22, RNA in situ) PMID:34321999
- Osbpl11: (TS22, RNA in situ) PMID:34321999
- Osbpl6 (oxysterol binding protein-like 6): (TS22, RNA in situ) PMID:34321999
- Osgin2: (TS22, RNA in situ) PMID:34321999
- Otp: (TS20, RNA in situ) PMID:20436479; (TS24, RNA in situ) PMID:20436479; 1 more
- Otud4: (TS25, RNA in situ) PMID:35830814; (TS22, RNA in situ) PMID:35830814
- Otx1: (TS22, RNA in situ) PMID:34321999; (TS24, RNA in situ) PMID:8743751; 4 more
- Otx2: (TS24, RNA in situ) PMID:20436479; (TS22, RNA in situ) PMID:20436479; 1 more
- P2rx5: (TS25, immunohistochemistry) PMID:23271560; (TS21, immunohistochemistry) PMID:23271560
- Pafah1b1: (TS25, RNA in situ) PMID:22522921; (TS22, RNA in situ) PMID:22522921; 1 more
- Pafah1b2: (TS25, RNA in situ) PMID:22522921
- Pafah1b3: (TS25, RNA in situ) PMID:22522921; (TS22, RNA in situ) PMID:22522921; 1 more
- Paip1: (TS22, RNA in situ) PMID:20798045
- Pak1: (TS23, immunohistochemistry) PMID:19819308; (TS22, RNA in situ) PMID:34321999; 3 more
- Pak2: (TS22, immunohistochemistry) PMID:19819308; (TS23, immunohistochemistry) PMID:19819308; 1 more
- Pak3: (TS23, immunohistochemistry) PMID:19819308; (TS22, immunohistochemistry) PMID:19819308; 7 more
- Pak5: (TS22, RNA in situ) PMID:18509032; (TS22, RNA in situ) PMID:34321999
- Palm: (TS22, RNA in situ) PMID:34321999
- Pam: (TS22, RT-PCR) PMID:21873192
- Pappa2 (pappalysin 2): (TS22, RNA in situ) PMID:34321999
- Paqr3: (TS22, RNA in situ) PMID:34321999
- Pard3: (TS22, RNA in situ) PMID:12203721; (TS22, RNA in situ) PMID:34321999
- Parm1 (prostate androgen-regulated mucin-like protein 1): (TS22, RNA in situ) PMID:20436479; (TS24, RNA in situ) PMID:20436479; 1 more
- Parp6: (TS22, RNA in situ) PMID:34321999
- Parp8: (TS22, RNA in situ) PMID:34321999
- Patz1: (TS23, immunohistochemistry) PMID:33898458; (TS25, RNA in situ) PMID:22886576
- Pax6: (TS20, knock-in reporter) PMID:12397112
- Paxx: (TS22, RNA in situ) PMID:34321999
- Pbrm1 (polybromo 1): (TS22, RNA in situ) PMID:34321999; (TS22, RNA in situ) PMID:30186101
- Pbx1: (TS20, RNA in situ) PMID:20436479; (TS22, RNA in situ) PMID:20436479; 2 more
- Pcdh10: (TS22, RNA in situ) PMID:34321999
- Pcdh19: (TS22, knock-in reporter) PMID:29301106
- Pcdh20: (TS22, RNA in situ) PMID:34321999
- Pcdh7: (TS20, RNA in situ) PMID:31351040
- Pcdh9: (TS22, RNA in situ) PMID:34321999
- Pcdhb3: (TS22, RNA in situ) PMID:34321999
- Pcdhgc3: (TS22, RNA in situ) PMID:34321999
- Pcgf2: (TS26, RNA in situ) PMID:16786585; (TS22, RNA in situ) PMID:30186101; 1 more
- Pcgf3: (TS22, RNA in situ) PMID:34321999; (TS22, RNA in situ) PMID:30186101
- Pclo: (TS22, RNA in situ) PMID:34321999
- Pcna: (TS24, RNA in situ) PMID:10891596; (TS22, RNA in situ) PMID:34321999; 1 more
- Pcnt: (TS23, RNA in situ) PMID:16534625; (TS24, immunohistochemistry) PMID:25088364
- Pcnx1: (TS22, RNA in situ) PMID:34321999
- Pcp4: (TS22, RNA in situ) PMID:34321999
- Pcsk1: (TS25, immunohistochemistry) PMID:15018810
- Pcsk1n: (TS25, immunohistochemistry) PMID:15018810; (TS22, RNA in situ) PMID:19521500
- Pcyt1b: (TS22, RNA in situ) PMID:34321999
- Pdcd10: (TS22, RNA in situ) PMID:16455310
- Pde10a (phosphodiesterase 10A): (TS22, RNA in situ) PMID:34321999
- Pde1a: (TS22, RNA in situ) PMID:34321999
- Pde2a: (TS22, RNA in situ) PMID:34321999
- Pde4b (phosphodiesterase 4B, cAMP specific): (TS22, RNA in situ) PMID:34321999
- Pde4d: (TS22, RNA in situ) PMID:34321999
- Pde9a: (TS22, RNA in situ) PMID:34321999
- Pdgfc: (TS24, immunohistochemistry) PMID:11744381
- Pdha1: (TS22, RNA in situ) PMID:19521500; (TS23, immunohistochemistry) PMID:7510589
- Pdk1: (TS22, RNA in situ) PMID:34321999
- Pdlim7: (TS22, RNA in situ) PMID:34321999
- Pdpk1: (TS27, RNA in situ) PMID:12711546
- Pdxdc1: (TS22, RNA in situ) PMID:34321999
- Pdxp: (TS22, RNA in situ) PMID:34321999
- Pdzd11: (TS22, RNA in situ) PMID:34321999
- Pdzd4: (TS22, RNA in situ) PMID:34321999
- Pdzrn3 (PDZ domain containing RING finger 3): (TS22, RNA in situ) PMID:34321999
- Pebp1: (TS22, RNA in situ) PMID:34321999
- Pecam1: (TS20, immunohistochemistry) PMID:7493406
- Pef1: (TS22, RNA in situ) PMID:34321999
- Peg12: (TS22, RNA in situ) PMID:34321999
- Peli1: (TS22, RNA in situ) PMID:34321999
- Per1: (TS24, RNA in situ) PMID:20436479; (TS22, RNA in situ) PMID:20436479; 1 more
- Per3: (TS24, RNA in situ) PMID:30971765
- Pex3: (TS22, RNA in situ) PMID:19521500
- Pex5: (TS22, RNA in situ) PMID:34321999
- Pfkl (phosphofructokinase, liver, B-type): (TS22, RNA in situ) PMID:34321999
- Pfkm: (TS22, RNA in situ) PMID:34321999
- Pfkp: (TS22, RNA in situ) PMID:34321999; (TS22, RNA in situ) PMID:20798045
- Pgk1 (phosphoglycerate kinase 1): (TS22, RNA in situ) PMID:34321999
- Pgrmc1: (TS22, RNA in situ) PMID:19521500
- Phactr1: (TS27, immunohistochemistry) PMID:28803787; (TS24, immunohistochemistry) PMID:28803787
- Phactr3: (TS22, RNA in situ) PMID:34321999
- Phactr4: (TS27, immunohistochemistry) PMID:22766235; (TS26, immunohistochemistry) PMID:22766235
- Phb1 (prohibitin 1): (TS22, RNA in situ) PMID:34321999
- Phc1: (TS22, RNA in situ) PMID:30186101; (TS22, RNA in situ) PMID:34321999
- Phc2: (TS22, RNA in situ) PMID:30186101; (TS22, RNA in situ) PMID:34321999; 3 more
- Phc3: (TS21, RNA in situ) PMID:16786585; (TS26, RNA in situ) PMID:16786585; 2 more
- Phf1: (TS22, RNA in situ) PMID:30186101; (TS22, RNA in situ) PMID:34321999
- Phf10: (TS22, RNA in situ) PMID:34321999; (TS22, RNA in situ) PMID:19521500
- Phf2: (TS22, RNA in situ) PMID:34321999; (TS22, RNA in situ) PMID:30186101
- Phf20l1 (PHD finger protein 20-like 1): (TS22, RNA in situ) PMID:34321999
- Phf21b: (TS22, RNA in situ) PMID:34321999; (TS22, immunohistochemistry) PMID:32820037
- Phf6: (TS26, immunohistochemistry) PMID:30403997; (TS27, immunohistochemistry) PMID:30403997; 2 more
- Pick1: (TS22, RNA in situ) PMID:34321999
- Pigo: (TS22, RNA in situ) PMID:34321999
- Pigx: (TS22, RNA in situ) PMID:34321999
- Pik3ca: (TS22, RNA in situ) PMID:34321999
- Pik3cd: (TS22, RNA in situ) PMID:34321999
- Pik3r3: (TS22, RNA in situ) PMID:34321999
- Pim1 (Pim1, proto-oncogene, serine/threonine kinase): (TS25, RNA in situ) PMID:10713710
- Pin1: (TS23, immunohistochemistry) PMID:22645310
- Pir: (TS22, RNA in situ) PMID:34321999
- Pitpnm1: (TS22, RNA in situ) PMID:20798045; (TS22, RNA in situ) PMID:34321999
- Pitx2 (paired-like homeodomain transcription factor 2): (TS22, RNA in situ) PMID:20436479; (TS24, RNA in situ) PMID:20436479; 1 more
- Pkia: (TS22, RNA in situ) PMID:34321999
- Pkm: (TS22, RNA in situ) PMID:19521500; (TS22, RNA in situ) PMID:34321999
- Pla2g4b: (TS22, RNA in situ) PMID:34321999
- Plagl1: (TS24, RNA in situ) PMID:20436479; (TS24, RNA in situ) PMID:11578877; 5 more
- Plagl2: (TS22, RNA in situ) PMID:34321999
- Plat: (TS22, RNA in situ) PMID:34321999
- Plcl2: (TS22, RNA in situ) PMID:34321999
- Plekha2: (TS22, RNA in situ) PMID:34321999
- Plk2: (TS22, RNA in situ) PMID:34321999
- Plk3: (TS22, RNA in situ) PMID:34321999
- Plk4: (TS22, RNA in situ) PMID:34321999
- Plk5: (TS22, RNA in situ) PMID:20798045
- Plp1: (TS25, immunohistochemistry) PMID:12966208
- Plppr1: (TS26, RNA in situ) PMID:16144631; (TS23, RNA in situ) PMID:16144631; 1 more
- Plppr2: (TS22, RNA in situ) PMID:19521500; (TS22, RNA in situ) PMID:34321999
- Plppr3: (TS22, RNA in situ) PMID:34321999
- Plppr5: (TS22, RNA in situ) PMID:34321999
- Pls3: (TS25, RNA in situ) PMID:21862448; (TS23, RNA in situ) PMID:21862448
- Plxna1: (TS23, RNA in situ) PMID:11241833; (TS21, RNA in situ) PMID:11241833; 1 more
- Plxna2: (TS23, RNA in situ) PMID:11241833; (TS26, RNA in situ) PMID:11241833; 2 more
- Plxna3: (TS22, RNA in situ) PMID:20436479; (TS22, RNA in situ) PMID:34321999; 5 more
- Plxna4: (TS23, RNA in situ) PMID:12591607
- Plxnd1: (TS22, RNA in situ) PMID:34321999; (TS26, RNA in situ) PMID:12412018
- Pmaip1: (TS22, RNA in situ) PMID:20798045
- Pmm1: (TS25, immunohistochemistry) PMID:16115222; (TS21, immunohistochemistry) PMID:16115222; 1 more
- Pmm2 (phosphomannomutase 2): (TS21, immunohistochemistry) PMID:16115222; (TS23, immunohistochemistry) PMID:16115222; 1 more
- Pnck: (TS22, RNA in situ) PMID:34321999
- Pnma8a (PNMA family member 8A): (TS22, RNA in situ) PMID:34321999
- Pnma8b (PNMA family member 8B): (TS22, RNA in situ) PMID:34321999
- Pno1: (TS22, RNA in situ) PMID:19521500
- Podxl: (TS24, RNA in situ) PMID:15661640; (TS22, RNA in situ) PMID:15661640
- Pogz: (TS23, immunohistochemistry) PMID:31430754; (TS27, immunohistochemistry) PMID:31430754; 1 more
- Polb: (TS22, RNA in situ) PMID:34321999
- Pole2: (TS22, RNA in situ) PMID:34321999
- Polr1d: (TS22, RNA in situ) PMID:34321999
- Polr2k: (TS22, RNA in situ) PMID:19521500
- Polr3gl (polymerase (RNA) III (DNA directed) polypeptide G like): (TS22, RNA in situ) PMID:34321999
- Polr3k: (TS22, RNA in situ) PMID:19521500
- Pomc: (TS24, RNA in situ) PMID:20436479; (TS20, RNA in situ) PMID:20436479; 1 more
- Pomgnt2: (TS24, RNA in situ) PMID:22958903; (TS20, RNA in situ) PMID:22958903; 1 more
- Pomp (proteasome maturation protein): (TS22, RNA in situ) PMID:19521500
- Pomt2 (protein-O-mannosyltransferase 2): (TS22, RNA in situ) PMID:34321999
- Por: (TS22, RNA in situ) PMID:34321999
- Porcn (porcupine O-acyltransferase): (TS22, RNA in situ) PMID:34321999
- Pou2f2: (TS20, RNA in situ) PMID:20436479; (TS24, RNA in situ) PMID:20436479; 1 more
- Pou3f1: (TS26, RNA in situ) PMID:12091317; (TS26, RNA in situ) PMID:10729342; 7 more
- Pou3f2: (TS24, RNA in situ) PMID:21862448; (TS27, immunohistochemistry) PMID:11859196; 6 more
- Pou3f3: (TS27, RNA in situ) PMID:11859196; (TS27, immunohistochemistry) PMID:11859196; 2 more
- Ppargc1a (peroxisome proliferative activated receptor, gamma, coactivator 1 alpha): (TS22, RNA in situ) PMID:34321999
- Ppfia2 (protein tyrosine phosphatase, receptor type, f polypeptide (PTPRF), interacting protein (liprin), alpha 2): (TS22, RNA in situ) PMID:34321999
- Ppfia3: (TS22, RNA in situ) PMID:34321999
- Ppic: (TS22, RNA in situ) PMID:34321999
- Ppm1g: (TS22, RNA in situ) PMID:19521500
- Ppp1cc: (TS22, RNA in situ) PMID:34321999
- Ppp1r13l: (TS25, RNA in situ) PMID:37284462
- Ppp1r14b: (TS22, RNA in situ) PMID:34321999
- Ppp1r16b: (TS22, RNA in situ) PMID:34321999
- Ppp1r1b: (TS22, RNA in situ) PMID:34321999
- Ppp1r21: (TS22, RNA in situ) PMID:34321999
- Ppp1r9b: (TS22, RNA in situ) PMID:14550532; (TS22, RNA in situ) PMID:34321999
- Ppp2ca: (TS22, RNA in situ) PMID:34321999
- Ppp2r2b: (TS22, RNA in situ) PMID:34321999
- Ppp2r2c: (TS22, RNA in situ) PMID:20798045; (TS22, RNA in situ) PMID:34321999
- Ppp2r5b: (TS22, RNA in situ) PMID:34321999
- Ppp3ca (protein phosphatase 3, catalytic subunit, alpha isoform): (TS22, RNA in situ) PMID:34321999
- Ppp3cb: (TS22, RNA in situ) PMID:34321999
- Ppp4r3a: (TS22, immunohistochemistry) PMID:24209749
- Ppp6r2: (TS22, RNA in situ) PMID:34321999
- Pqbp1 (polyglutamine binding protein 1): (TS23, RNA in situ) PMID:16190883
- Prc1: (TS26, RNA in situ) PMID:10727870
- Prdm5: (TS22, RNA in situ) PMID:34321999
- Prdm8: (TS22, RNA in situ) PMID:21862448; (TS22, RNA in situ) PMID:34321999; 4 more
- Preb: (TS22, RNA in situ) PMID:34321999
- Prelid1: (TS22, RNA in situ) PMID:34321999
- Prepl: (TS22, RNA in situ) PMID:34321999
- Prex1: (TS22, RNA in situ) PMID:15858067; (TS22, immunohistochemistry) PMID:15858067
- Prickle1: (TS25, RNA in situ) PMID:23420014; (TS25, RNA in situ) PMID:16487141; 5 more
- Prickle2: (TS25, RNA in situ) PMID:16487141; (TS24, RNA in situ) PMID:17868671; 2 more
- Prkaa2: (TS22, RNA in situ) PMID:34321999
- Prkag2: (TS22, RNA in situ) PMID:34321999
- Prkar1b: (TS22, RNA in situ) PMID:34321999
- Prkar2b: (TS22, RNA in situ) PMID:34321999
- Prkca: (TS22, RNA in situ) PMID:34321999
- Prkce: (TS22, RNA in situ) PMID:34321999
- Prkcg: (TS22, RNA in situ) PMID:34321999
- Prkci: (TS22, RNA in situ) PMID:34321999
- Prkcz: (TS22, RNA in situ) PMID:34321999
- Prkg1: (TS25, immunohistochemistry) PMID:16154207; (TS22, immunohistochemistry) PMID:16154207
- Prmt1: (TS22, RNA in situ) PMID:34321999
- Prmt8: (TS22, RNA in situ) PMID:34321999
- Prnp: (TS24, immunohistochemistry) PMID:19760599; (TS22, RNA in situ) PMID:20394048; 1 more
- Prok2: (TS22, RNA in situ) PMID:34321999
- Prox1: (TS20, RNA in situ) PMID:20436479; (TS22, RNA in situ) PMID:20436479; 1 more
- Prpf3: (TS22, RNA in situ) PMID:34321999
- Prpf40a (pre-mRNA processing factor 40A): (TS22, RNA in situ) PMID:34321999
- Prpf4b: (TS22, RNA in situ) PMID:34321999
- Prrc2c: (TS22, RNA in situ) PMID:34321999
- Prune1: (TS22, RNA in situ) PMID:17033939
- Prune2: (TS22, RNA in situ) PMID:34321999
- Psd: (TS22, RNA in situ) PMID:34321999
- Psd3: (TS26, RNA in situ) PMID:16707115
- Psen1: (TS22, RNA in situ) PMID:34321999; (TS25, RNA in situ) PMID:15163631
- Psip1 (PC4 and SFRS1 interacting protein 1): (TS22, RNA in situ) PMID:23818142
- Psmb10: (TS22, RNA in situ) PMID:21862448
- Psmc1 (protease (prosome, macropain) 26S subunit, ATPase 1): (TS22, RNA in situ) PMID:34321999
- Psmd14: (TS22, RNA in situ) PMID:34321999
- Ptbp2: (TS22, RNA in situ) PMID:34321999
- Ptch2: (TS22, RNA in situ) PMID:34321999
- Pten: (TS22, RNA in situ) PMID:19521500; (TS27, immunohistochemistry) PMID:23897647
- Ptk2: (TS22, RNA in situ) PMID:34321999; (TS24, immunohistochemistry) PMID:12941275
- Ptma (prothymosin alpha): (TS26, RNA in situ) PMID:8866647
- Ptms: (TS22, RNA in situ) PMID:34321999
- Ptn: (TS26, RNA in situ) PMID:18055048; (TS24, RNA in situ) PMID:18055048
- Ptp4a1: (TS22, RNA in situ) PMID:34321999
- Ptpn12: (TS22, RNA in situ) PMID:34321999
- Ptpn4: (TS22, RNA in situ) PMID:34321999
- Ptpn9: (TS22, RNA in situ) PMID:34321999
- Ptprd (protein tyrosine phosphatase receptor type D): (TS27, RNA in situ) PMID:27026654; (TS21, immunohistochemistry) PMID:31914388; 1 more
- Ptprk: (TS26, RNA in situ) PMID:9510027; (TS24, RNA in situ) PMID:15142957; 1 more
- Ptprn: (TS22, RNA in situ) PMID:34321999
- Ptpro: (TS22, RNA in situ) PMID:34321999
- Ptprs: (TS22, RNA in situ) PMID:34321999
- Ptprt: (TS22, RNA in situ) PMID:34321999
- Ptpru: (TS22, RNA in situ) PMID:20436479; (TS20, RNA in situ) PMID:20436479; 1 more
- Ptprz1: (TS22, RNA in situ) PMID:34321999
- Pum2: (TS22, RNA in situ) PMID:34321999
- Pxn: (TS24, RNA in situ) PMID:28935710
- Pxylp1: (TS22, RNA in situ) PMID:34321999
- Qars1: (TS22, RNA in situ) PMID:34321999
- Qtman: (TS22, RNA in situ) PMID:34321999
- R3hdm2: (TS22, RNA in situ) PMID:34321999
- R3hdm4: (TS22, RNA in situ) PMID:34321999
- Rab10: (TS22, RNA in situ) PMID:34321999
- Rab11fip4: (TS24, RNA in situ) PMID:17089410
- Rab11fip5: (TS22, RNA in situ) PMID:34321999
- Rab18 (RAB18, member RAS oncogene family): (TS27, immunohistochemistry) PMID:26879639; (TS25, immunohistochemistry) PMID:26879639; 1 more
- Rab23: (TS25, immunohistochemistry) PMID:29420702; (TS23, immunohistochemistry) PMID:29420702
- Rab24: (TS22, RNA in situ) PMID:34321999
- Rab31: (TS22, RNA in situ) PMID:34321999
- Rab3a (RAB3A, member RAS oncogene family): (TS22, RNA in situ) PMID:19521500; (TS22, RNA in situ) PMID:34321999
- Rab3c: (TS22, RNA in situ) PMID:34321999
- Rab3d: (TS22, RNA in situ) PMID:34321999
- Rab3il1: (TS22, RNA in situ) PMID:34321999
- Rab6b (RAB6B, member RAS oncogene family): (TS22, RNA in situ) PMID:34321999
- Rab7: (TS22, RNA in situ) PMID:34321999
- Rab8b: (TS22, RNA in situ) PMID:34321999
- Rac3 (Rac family small GTPase 3): (TS22, RNA in situ) PMID:34321999
- Rack1: (TS22, RNA in situ) PMID:34321999
- Rad21: (TS22, RNA in situ) PMID:27321927
- Rad23b: (TS22, RNA in situ) PMID:19521500
- Rad51b: (TS22, RNA in situ) PMID:34321999
- Rae1: (TS22, RNA in situ) PMID:34321999; (TS22, RNA in situ) PMID:19521500
- Raf1: (TS22, RNA in situ) PMID:34321999
- Rala: (TS22, RNA in situ) PMID:19521500; (TS22, RNA in situ) PMID:34321999
- Ralgapb: (TS22, RNA in situ) PMID:34321999
- Ralgps2: (TS22, RNA in situ) PMID:34321999
- Ralyl: (TS22, RNA in situ) PMID:34321999
- Ran: (TS22, RNA in situ) PMID:34321999
- Rangap1 (RAN GTPase activating protein 1): (TS22, immunohistochemistry) PMID:27717094
- Rap1gds1: (TS22, RNA in situ) PMID:34321999
- Rap2b (RAP2B, member of RAS oncogene family): (TS22, RNA in situ) PMID:34321999
- Rapgef1: (TS23, RNA in situ) PMID:18506028
- Rara: (TS27, immunohistochemistry) PMID:8174226
- Rarb: (TS27, immunohistochemistry) PMID:8174226
- Rarg: (TS22, RNA in situ) PMID:34321999
- Rasgrf1 (RAS protein-specific guanine nucleotide-releasing factor 1): (TS20, RNA in situ) PMID:20436479; (TS22, RNA in situ) PMID:21862448; 3 more
- Rax (retina and anterior neural fold homeobox): (TS20, RNA in situ) PMID:20436479; (TS22, RNA in situ) PMID:20436479; 1 more
- Rb1: (TS22, RNA in situ) PMID:34321999
- Rb1cc1: (TS22, RNA in situ) PMID:34321999
- Rbfox1: (TS21, RNA in situ) PMID:21346316; (TS22, immunohistochemistry) PMID:39532536; 9 more
- Rbfox2: (TS22, RNA in situ) PMID:39532536; (TS22, RNA in situ) PMID:34321999; 2 more
- Rbfox3: (TS27, immunohistochemistry) PMID:35013230; (TS21, immunohistochemistry) PMID:33462115; 8 more
- Rbm10: (TS22, RNA in situ) PMID:34321999
- Rbm12 (RNA binding motif protein 12): (TS22, RNA in situ) PMID:34321999
- Rbm14: (TS23, immunohistochemistry) PMID:19416963
- Rbm28: (TS22, RNA in situ) PMID:34321999
- Rbm39: (TS22, RNA in situ) PMID:34321999
- Rbm4: (TS26, immunohistochemistry) PMID:29581187; (TS23, immunohistochemistry) PMID:19416963
- Rbm5: (TS22, RNA in situ) PMID:34321999
- Rbm8a: (TS24, immunohistochemistry) PMID:26094033
- Rbpms2: (TS24, RNA in situ) PMID:20436479; (TS20, RNA in situ) PMID:20436479; 1 more
- Rc3h2 (ring finger and CCCH-type zinc finger domains 2): (TS22, RNA in situ) PMID:34321999
- Rcan1: (TS24, RNA in situ) PMID:11231093; (TS22, RNA in situ) PMID:11231093
- Rcan2: (TS25, immunohistochemistry) PMID:21862448
- Rcl1: (TS22, RNA in situ) PMID:19521500; (TS22, RNA in situ) PMID:34321999
- Rcor1: (TS22, RNA in situ) PMID:34321999
- Rdh11: (TS20, RNA in situ) PMID:20436479; (TS24, RNA in situ) PMID:20436479; 1 more
- Reep1: (TS22, RNA in situ) PMID:34321999
- Reln: (TS26, RT-PCR) PMID:18055048; (TS24, RNA in situ) PMID:9337136; 2 more
- Rem2: (TS22, RNA in situ) PMID:34321999
- Rexo2: (TS22, RNA in situ) PMID:34321999
- Rfng: (TS24, RNA in situ) PMID:10675782
- Rftn2: (TS22, RNA in situ) PMID:34321999
- Rgma: (TS24, RNA in situ) PMID:26651291; (TS24, RNA in situ) PMID:23457482; 2 more
- Rgmb: (TS22, RNA in situ) PMID:34321999; (TS24, RNA in situ) PMID:23457482; 1 more
- Rgs8: (TS22, RNA in situ) PMID:34321999
- Rhag (Rh associated glycoprotein): (TS22, RNA in situ) PMID:19521500
- Rhebl1: (TS22, RNA in situ) PMID:34321999
- Rhob: (TS22, RNA in situ) PMID:34321999
- Rhou (ras homolog family member U): (TS24, RNA in situ) PMID:18055048; (TS26, RNA in situ) PMID:18055048
- Rian: (TS23, RNA in situ) PMID:21305344; (TS23, RNA in situ) PMID:21855964
- Rimkla: (TS22, RNA in situ) PMID:34321999
- Rimklb: (TS22, RNA in situ) PMID:34321999
- Ring1: (TS21, RNA in situ) PMID:16786585; (TS26, RNA in situ) PMID:16786585
- Rit2: (TS22, RNA in situ) PMID:34321999
- Rlbp1 (retinaldehyde binding protein 1): (TS22, immunohistochemistry) PMID:21996446
- Rmp64: (TS22, RNA in situ) PMID:34321999
- Rmst: (TS20, RNA in situ) PMID:20436479; (TS22, RNA in situ) PMID:20436479; 1 more
- Rn7sk: (TS22, RNA in situ) PMID:29091296
- Rnd2: (TS22, RNA in situ) PMID:34321999
- Rnf112: (TS22, RNA in situ) PMID:34321999
- Rnf122: (TS22, RNA in situ) PMID:34321999
- Rnf152: (TS22, RNA in situ) PMID:20436479; (TS20, RNA in situ) PMID:20436479; 1 more
- Rnf182: (TS22, RNA in situ) PMID:34321999
- Rnf19b: (TS22, RNA in situ) PMID:34321999
- Rnf2: (TS22, RNA in situ) PMID:34321999; (TS21, RNA in situ) PMID:16786585; 1 more
- Rnf220: (TS22, RNA in situ) PMID:34321999
- Rnf25 (ring finger protein 25): (TS22, RNA in situ) PMID:34321999
- Rnf31: (TS25, RNA in situ) PMID:14678832
- Rnf38: (TS22, RNA in situ) PMID:34321999
- Rnf7: (TS27, knock-in reporter) PMID:30269386
- Rnu6: (TS22, RNA in situ) PMID:30578296
- Robo1: (TS22, RNA in situ) PMID:20436479; (TS22, RNA in situ) PMID:34321999; 10 more
- Robo2: (TS24, RNA in situ) PMID:22349628; (TS25, RNA in situ) PMID:11306627
- Robo3: (TS20, RNA in situ) PMID:20436479; (TS22, RNA in situ) PMID:20436479; 1 more
- Ror1: (TS27, RT-PCR) PMID:22328498
- Ror2: (TS27, RT-PCR) PMID:22328498; (TS22, RNA in situ) PMID:27321927
- Rora: (TS20, RNA in situ) PMID:20436479; (TS24, RNA in situ) PMID:20436479; 1 more
- Rorb: (TS24, RNA in situ) PMID:20436479; (TS24, RNA in situ) PMID:15226823; 11 more
- Rpf2: (TS22, RNA in situ) PMID:19521500
- Rpl10a: (TS22, RNA in situ) PMID:19521500
- Rpl13: (TS22, RNA in situ) PMID:34321999
- Rpl34 (ribosomal protein L34): (TS22, RNA in situ) PMID:34321999
- Rpl35a: (TS22, RNA in situ) PMID:34321999
- Rpp25: (TS22, RNA in situ) PMID:34321999
- Rprd2: (TS22, RNA in situ) PMID:34321999
- Rprm: (TS22, RNA in situ) PMID:34321999
- Rps11: (TS22, RNA in situ) PMID:19521500
- Rps20: (TS22, RNA in situ) PMID:19521500
- Rps27 (ribosomal protein S27): (TS22, RNA in situ) PMID:19521500
- Rps4l (ribosomal protein S4-like): (TS22, RNA in situ) PMID:34321999
- Rps5: (TS20, immunohistochemistry) PMID:36482253
- Rps6ka3 (ribosomal protein S6 kinase A3): (TS27, RNA in situ) PMID:12711546
- Rps7: (TS22, RNA in situ) PMID:34321999
- Rps8: (TS22, RNA in situ) PMID:34321999
- Rps9: (TS22, RNA in situ) PMID:19521500
- Rspo3: (TS22, RNA in situ) PMID:34321999; (TS22, RNA in situ) PMID:37651925
- Rsrp1: (TS22, RNA in situ) PMID:34321999
- Rtl6: (TS22, RNA in situ) PMID:34321999
- Rtl8a: (TS22, RNA in situ) PMID:34321999
- Rtn1: (TS22, RNA in situ) PMID:34321999
- Rtn2: (TS22, RNA in situ) PMID:34321999
- Rtn3: (TS22, RNA in situ) PMID:19521500
- Rtn4: (TS22, RNA in situ) PMID:34321999
- Rtn4r: (TS22, RNA in situ) PMID:34321999; (TS21, RNA in situ) PMID:14664809
- Rtn4rl2: (TS22, RNA in situ) PMID:34321999; (TS21, RNA in situ) PMID:14664809
- Rtraf: (TS22, RNA in situ) PMID:19521500; (TS22, RNA in situ) PMID:21862448
- Rufy2: (TS22, RNA in situ) PMID:34321999
- Rufy3: (TS20, RNA in situ) PMID:20436479; (TS24, RNA in situ) PMID:20436479; 2 more
- Rundc3a: (TS22, RNA in situ) PMID:34321999
- Runx1t1: (TS22, RNA in situ) PMID:34321999
- Rusc1: (TS22, RNA in situ) PMID:34321999
- Ruvbl1: (TS22, RNA in situ) PMID:30186101; (TS22, RNA in situ) PMID:34321999
- Ruvbl2: (TS22, RNA in situ) PMID:30186101; (TS22, RNA in situ) PMID:34321999
- Rwdd4a: (TS22, RNA in situ) PMID:34321999
- Rybp: (TS22, RNA in situ) PMID:30186101; (TS22, RNA in situ) PMID:34321999; 1 more
- Ryk: (TS22, RNA in situ) PMID:34321999
- Samd4b: (TS20, immunohistochemistry) PMID:26609159
- Sanbr: (TS22, RNA in situ) PMID:34321999
- Sap30: (TS22, RNA in situ) PMID:34321999
- Sap30bp: (TS22, RNA in situ) PMID:34321999
- Sar1b: (TS22, immunohistochemistry) PMID:33002559; (TS24, immunohistochemistry) PMID:33002559; 2 more
- Sarm1: (TS22, RNA in situ) PMID:34321999
- Satb1: (TS22, RNA in situ) PMID:34321999; (TS27, immunohistochemistry) PMID:22623674
- Satb2: (TS26, immunohistochemistry) PMID:25556659; (TS26, immunohistochemistry) PMID:29581187; 20 more
- Sbk1 (SH3-binding kinase 1): (TS22, RNA in situ) PMID:34321999
- Sbno1 (strawberry notch 1): (TS22, RNA in situ) PMID:34321999
- Sbno2: (TS22, RNA in situ) PMID:34321999
- Sc5d: (TS22, RNA in situ) PMID:34321999
- Scaper: (TS22, RNA in situ) PMID:34321999
- Scg3: (TS22, RNA in situ) PMID:34321999
- Scg5: (TS22, RNA in situ) PMID:34321999
- Schip1: (TS22, RNA in situ) PMID:34321999
- Scn1b: (TS22, RNA in situ) PMID:34321999
- Scn2a: (TS22, RNA in situ) PMID:34321999
- Scn3b: (TS22, RNA in situ) PMID:20798045; (TS22, RNA in situ) PMID:34321999; 1 more
- Scn8a: (TS22, RNA in situ) PMID:34321999
- Scrg1: (TS22, RNA in situ) PMID:34321999
- Scrib: (TS22, RNA in situ) PMID:34321999
- Scube1: (TS22, RNA in situ) PMID:34321999
- Sdccag8 (serologically defined colon cancer antigen 8): (TS24, immunohistochemistry) PMID:25088364
- Sec24d: (TS22, RNA in situ) PMID:34321999
- Sec61a1 (SEC61 translocon subunit alpha 1): (TS22, RNA in situ) PMID:19521500
- Sectm1a: (TS24, RNA in situ) PMID:18055048; (TS26, RNA in situ) PMID:18055048
- Sel1l3: (TS22, RNA in situ) PMID:34321999
- Selenok: (TS22, RNA in situ) PMID:34321999
- Selenot: (TS25, RNA in situ) PMID:40939884
- Selenow: (TS22, RNA in situ) PMID:34321999
- Sema3a: (TS27, RNA in situ) PMID:9204478
- Sema3c: (TS22, RNA in situ) PMID:34321999; (TS22, RNA in situ) PMID:9811588; 1 more
- Sema3f: (TS21, RNA in situ) PMID:20006658; (TS20, RNA in situ) PMID:18434520; 4 more
- Sema4c: (TS22, RNA in situ) PMID:24572910
- Sema4d: (TS22, RNA in situ) PMID:24572910; (TS22, RNA in situ) PMID:8969198
- Sema4f: (TS26, RNA in situ) PMID:21945643; (TS20, RNA in situ) PMID:20436479; 10 more
- Sema4g: (TS22, RNA in situ) PMID:24572910; (TS22, RNA in situ) PMID:34321999
- Sema5a: (TS24, RNA in situ) PMID:20436479; (TS20, RNA in situ) PMID:20436479; 1 more
- Sema6a: (TS24, RNA in situ) PMID:20436479; (TS20, RNA in situ) PMID:20436479; 3 more
- Sema6c: (TS27, RNA in situ) PMID:17029982; (TS24, RNA in situ) PMID:17029982; 1 more
- Sema6d: (TS20, RNA in situ) PMID:20436479; (TS22, RNA in situ) PMID:20436479; 1 more
- Sema7a: (TS22, RNA in situ) PMID:34321999
- Senp2: (TS22, RNA in situ) PMID:25299344
- Senp3: (TS24, immunohistochemistry) PMID:34988397
- Senp5: (TS24, immunohistochemistry) PMID:34988397
- Sepsecs: (TS22, RNA in situ) PMID:34321999
- Septin11: (TS22, RNA in situ) PMID:34321999
- Septin14 (septin 14): (TS23, immunohistochemistry) PMID:20181826
- Septin3: (TS22, RNA in situ) PMID:34321999
- Septin4: (TS23, immunohistochemistry) PMID:20181826
- Septin5 (septin 5): (TS22, RNA in situ) PMID:34321999
- Septin7: (TS22, RNA in situ) PMID:34321999
- Serbp1: (TS22, RNA in situ) PMID:34321999
- Serpini1: (TS22, RNA in situ) PMID:34321999
- Sesn1: (TS22, RNA in situ) PMID:34321999; (TS22, RNA in situ) PMID:19521500
- Sesn3: (TS22, RNA in situ) PMID:34321999
- Setd1b (SET domain containing 1B): (TS22, RNA in situ) PMID:30186101; (TS22, RNA in situ) PMID:34321999
- Setd2: (TS24, immunohistochemistry) PMID:34226540; (TS22, RNA in situ) PMID:34321999; 1 more
- Setd5: (TS22, RNA in situ) PMID:34321999
- Setd6: (TS22, RNA in situ) PMID:30186101
- Setx: (TS22, RNA in situ) PMID:34321999
- Sez6: (TS22, RNA in situ) PMID:20436479; (TS21, RNA in situ) PMID:12351182; 4 more
- Sez6l: (TS22, RNA in situ) PMID:34321999
- Sez6l2: (TS22, RNA in situ) PMID:34321999
- Sfpq (splicing factor proline/glutamine rich (polypyrimidine tract binding protein associated)): (TS22, RNA in situ) PMID:34321999
- Sfrp1: (TS22, RNA in situ) PMID:34321999
- Sfrp2: (TS22, RNA in situ) PMID:20436479; (TS24, RNA in situ) PMID:20436479; 1 more
- Sfswap: (TS22, RNA in situ) PMID:23818142
- Sfxn1: (TS22, RNA in situ) PMID:34321999
- Sgip1: (TS22, RNA in situ) PMID:34321999
- Sgpl1: (TS22, RNA in situ) PMID:34321999
- Sgtb: (TS22, RNA in situ) PMID:34321999
- Sh2d4b: (TS22, RNA in situ) PMID:34321999
- Sh3bgrl: (TS22, RNA in situ) PMID:34321999
- Sh3bp4: (TS22, RNA in situ) PMID:34321999
- Sh3bp5: (TS22, RNA in situ) PMID:34321999
- Sh3bp5l: (TS22, RNA in situ) PMID:34321999
- Sh3gl2: (TS20, RNA in situ) PMID:10816441
- Sh3gl3: (TS20, RNA in situ) PMID:10816441
- Sh3kbp1: (TS22, RNA in situ) PMID:34321999
- Sh3rf3: (TS22, RNA in situ) PMID:34321999
- Shb: (TS22, RNA in situ) PMID:27321927; (TS22, RNA in situ) PMID:34321999
- Shc1: (TS22, RNA in situ) PMID:34321999
- Shcbp1: (TS24, RNA in situ) PMID:20436479; (TS20, RNA in situ) PMID:20436479; 1 more
- Shfl (shiftless antiviral inhibitor of ribosomal frameshifting): (TS22, RNA in situ) PMID:20798045
- Shh: (TS22, RNA in situ) PMID:34321999
- Shisa4: (TS22, RNA in situ) PMID:34321999
- Shisa5: (TS22, RNA in situ) PMID:34321999
- Shkbp1: (TS22, RNA in situ) PMID:34321999
- Shoc2: (TS22, RNA in situ) PMID:34321999
- Shq1: (TS22, RNA in situ) PMID:34321999
- Shtn1: (TS22, immunohistochemistry) PMID:23864681; (TS23, RNA in situ) PMID:23864681; 1 more
- Siae: (TS22, RNA in situ) PMID:34321999
- Sik1: (TS22, RNA in situ) PMID:34321999
- Sik2: (TS22, RNA in situ) PMID:34321999
- Sim1: (TS20, RNA in situ) PMID:20436479; (TS24, RNA in situ) PMID:20436479; 1 more
- Sin3a: (TS22, immunohistochemistry) PMID:27399968; (TS24, immunohistochemistry) PMID:27399968; 2 more

Identifier: EMAPA:32711
Parent terms: part of cerebral cortex
